Cell type: General vasculature, Blood
Species: Homo sapiens
Database: singleCellBase
Papers: Generation of Functional Liver Sinusoidal Endothelial cellss from Human Pluripotent Stem-Cell- Derived Venous Angioblasts
Tissue: Blood

Markers, PMID 32640183 (2):
- VWF (von Willebrand factor)
- PECAM1 (platelet and endothelial cell adhesion molecule 1)
